Organism: Homo sapiens
Source: DisGeNET, all sources
Class: Disease or Syndrome

Score 0.3 or more (1):
AR

Score below 0.1, mostly text-mined (125):
- SOD1 (superoxide dismutase 1)
- TNF (tumor necrosis factor)
- IGFALS (insulin like growth factor binding protein acid labile subunit)
- ATXN1 (ataxin 1)
- HTT (huntingtin)
- HSP90AA1 (heat shock protein 90 alpha family class A member 1)
- IGF1 (insulin like growth factor 1)
- PPARG (peroxisome proliferator activated receptor gamma)
- CASP3 (caspase 3)
- CRP (C-reactive protein)
- AFF2 (ALF transcription elongation factor 2)
- HSPA4 (heat shock protein family A (Hsp70) member 4)
- ATXN3 (ataxin 3)
- TNFRSF1A (TNF receptor superfamily member 1A)
- HSPB8 (heat shock protein family B (small) member 8)
- MIR298 (microRNA 298)
- ABCA4 (ATP binding cassette subfamily A member 4)
- ADCYAP1 (adenylate cyclase activating polypeptide 1)
- JAG1 (jagged canonical Notch ligand 1)
- AKT1 (AKT serine/threonine kinase 1)
- AQP1 (aquaporin 1 (Colton blood group))
- SEPTIN7 (septin 7)
- CEBPD (CCAAT enhancer binding protein delta)
- COX5B (cytochrome c oxidase subunit 5B)
- CREBBP (CREB binding lysine acetyltransferase)
- DMPK (DM1 protein kinase)
- DNMT1 (DNA methyltransferase 1)
- EPHB2 (EPH receptor B2)
- ERBB2 (erb-b2 receptor tyrosine kinase 2)
- BPTF (bromodomain PHD finger transcription factor)
- FBN1 (fibrillin 1)
- FXN (frataxin)
- FMR1 (fragile X messenger ribonucleoprotein 1)
- GABPA (GA binding protein transcription factor subunit alpha)
- GAPDH (glyceraldehyde-3-phosphate dehydrogenase)
- KAT2A (lysine acetyltransferase 2A)
- GDNF (glial cell derived neurotrophic factor)
- GFRA1 (GDNF family receptor alpha 1)
- GH1 (growth hormone 1)
- GNA12 (G protein subunit alpha 12)
- GPT (glutamic--pyruvic transaminase)
- GRIA2 (glutamate ionotropic receptor AMPA type subunit 2)
- GRM2 (glutamate metabotropic receptor 2)
- GTF2H1 (general transcription factor IIH subunit 1)
- HIF1A (hypoxia inducible factor 1 subunit alpha)
- HSF1 (heat shock transcription factor 1)
- DNAJB2 (DnaJ heat shock protein family (Hsp40) member B2)
- DNAJA1 (DnaJ heat shock protein family (Hsp40) member A1)
- HSPA5 (heat shock protein family A (Hsp70) member 5)
- DNAJB1 (DnaJ heat shock protein family (Hsp40) member B1)
- IGF1R (insulin like growth factor 1 receptor)
- IL4 (interleukin 4)
- IL6 (interleukin 6)
- INSR (insulin receptor)
- IRF1 (interferon regulatory factor 1)
- LDHA (lactate dehydrogenase A)
- LY6E (lymphocyte antigen 6 family member E)
- SMAD1 (SMAD family member 1)
- MAPT (microtubule associated protein tau)
- MMP2 (matrix metallopeptidase 2)
- MYH8 (myosin heavy chain 8)
- MYO5B (myosin VB)
- NEFH (neurofilament heavy chain)
- NEFL (neurofilament light chain)
- NFE2L2 (NFE2 like bZIP transcription factor 2)
- NRF1 (nuclear respiratory factor 1)
- OTX2 (orthodenticle homeobox 2)
- SERPINE1 (serpin family E member 1)
- PMP22 (peripheral myelin protein 22)
- MAPK1 (mitogen-activated protein kinase 1)
- PRNP (prion protein (Kanno blood group))
- RAN (RAN, member RAS oncogene family)
- RET (ret proto-oncogene)
- ATXN2 (ataxin 2)
- SCN3A (sodium voltage-gated channel alpha subunit 3)
- SIX1 (SIX homeobox 1)
- SMN1 (survival of motor neuron 1, telomeric)
- SOD2 (superoxide dismutase 2)
- SRY (sex determining region Y)
- STAT1 (signal transducer and activator of transcription 1)
- TBP (TATA-box binding protein)
- ZEB1 (zinc finger E-box binding homeobox 1)
- TGFB1 (transforming growth factor beta 1)
- UCP2 (uncoupling protein 2)
- VDR (vitamin D receptor)
- VEGFA (vascular endothelial growth factor A)
- SEMA3B (semaphorin 3B)
- TFEB (transcription factor EB)
- BECN1 (beclin 1)
- URI1 (URI1 prefoldin like chaperone)
- KAT2B (lysine acetyltransferase 2B)
- SQSTM1 (sequestosome 1)
- HAP1 (huntingtin associated protein 1)
- SPAG9 (sperm associated antigen 9)
- MAP7 (microtubule associated protein 7)
- TRIP10 (thyroid hormone receptor interactor 10)
- STOML1 (stomatin like 1)
- BAG3 (BAG cochaperone 3)
- BCAR1 (BCAR1 scaffold protein, Cas family member)
- WDR1 (WD repeat domain 1)
- PSME3 (proteasome activator subunit 3)
- KHDRBS1 (KH RNA binding domain containing, signal transduction associated 1)
- CELF2 (CUGBP Elav-like family member 2)
- HSPH1 (heat shock protein family H (Hsp110) member 1)
- NUP62 (nucleoporin 62)
- POT1 (protection of telomeres 1)
- FAM135B (family with sequence similarity 135 member B)
- DCTN4 (dynactin subunit 4)
- MZB1 (marginal zone B and B1 cell specific protein)
- SUCO (SUN domain containing ossification factor)
- PRMT6 (protein arginine methyltransferase 6)
- PBK (PDZ binding kinase)
- SEMA6A (semaphorin 6A)
- NLRX1 (NLR family member X1)
- ZKSCAN3 (zinc finger with KRAB and SCAN domains 3)
- SYTL1 (synaptotagmin like 1)
- DNAJB1P1 (DNAJB1 pseudogene 1)
- C9orf72 (C9orf72-SMCR8 complex subunit)
- CERS6 (ceramide synthase 6)
- HES5 (hes family bHLH transcription factor 5)
- CHCHD10 (coiled-coil-helix-coiled-coil-helix domain containing 10)
- LINC01194 (long independently transcribed non-coding RNA 1194)
- CD24 (CD24 molecule)
- AD12 (Alzheimer disease 12)
- LINC01672 (long independently transcribed non-coding RNA 1672)

Disease: Bulbo-Spinal Atrophy, X-Linked
UMLS: C1839259
